Compound: ivermectin
Species: Homo sapiens
Database: DrugCentral

Targets (17):
- DRD3 (dopamine receptor D3): pKi 6.125; gpcr
- GLRA1 (glycine receptor alpha 1): agonist; pEC50 6.4; ion channel
- ADRA2A (adrenoceptor alpha 2A): pKi 5.66; gpcr
- ABCB1 (ATP binding cassette subfamily B member 1): pIC50 7; transporter
- SLC6A2 (solute carrier family 6 member 2): pKi 5.407; transporter
- SLC6A3 (solute carrier family 6 member 3): pKi 5.451; transporter
- GLRA2 (glycine receptor alpha 2): agonist; pEC50 6.4; ion channel
- NR1H4 (nuclear receptor subfamily 1 group H member 4): pIC50 6.59; nuclear hormone receptor
- ADRA2C (adrenoceptor alpha 2C): pKi 6.244; gpcr
- GLRA3 (glycine receptor alpha 3): agonist; pEC50 6.4; ion channel
- ADORA3 (adenosine A3 receptor): pKi 6.539; gpcr
- CHRM5 (cholinergic receptor muscarinic 5): pKi 5.586; gpcr
- DRD1 (dopamine receptor D1): pKi 5.646; gpcr
- GLRB (glycine receptor beta): agonist; pEC50 6.4; ion channel
- CHRM1 (cholinergic receptor muscarinic 1): pKi 5.924; gpcr
- CHRNA7 (cholinergic receptor nicotinic alpha 7 subunit): allosteric modulator; pEC50 5.1; ion channel
- CHRM3 (cholinergic receptor muscarinic 3): pKi 5.891; gpcr
